Organism: Homo sapiens
Source: Harmonizome dataset DGIdb Drug Targets 2026
Set type: drug
Association: protein-drug associations by data aggregation and curation
Measurement: association by data aggregation

Genes (14):
YBX1, DSE, TSPYL1, CYP17A1, SRD5A3, SRD5A2, SRD5A1, SLCO2B1, APC, ATM, CHEK2, PTEN, AR, TP53

Set: ABIRATERONE ACETATE
Link: https://dgidb.org/results?searchType=drug&searchTerms=ABIRATERONE ACETATE
